Set: MP:0002982 abnormal primordial germ cell migration
Species: Mus musculus
Database: Enrichr library MGI Mammalian Phenotype 2017
Set type: genes associated with a phenotype

Genes (9):
Kit, Ddx4, Kitl, Mad2l2, Cxcl12, Prdm1, Cxcr4, Wnt5a, Ror2
